Phenotype: Abnormality of the anus
Species: Homo sapiens
Database: Human Phenotype Ontology gene annotations
Description: Abnormality of the anal canal.
Identifier: HP:0004378
Parent terms: is a Abnormality of the digestive system
Child terms with annotated genes: Anal neoplasm (3); Abnormal anus morphology (223)

Genes with this phenotype in their diseases (23):
- CASZ1 (castor zinc finger 1): 1p36 deletion syndrome (ORPHA:1606, occasional)
- CD96 (CD96 molecule): C syndrome (ORPHA:1308, frequent)
- CDH11 (cadherin 11): Elsahy-Waters syndrome (OMIM:211380, 1/1)
- COX7B (cytochrome c oxidase subunit 7B): Microphthalmia with linear skin defects syndrome (ORPHA:2556, occasional)
- FERMT1 (FERM domain containing kindlin 1): Kindler epidermolysis bullosa (ORPHA:2908, occasional)
- FLI1 (Fli-1 proto-oncogene, ETS transcription factor): Jacobsen syndrome (ORPHA:2308, occasional)
- FRAS1 (Fraser extracellular matrix complex subunit 1): Fraser syndrome 1 (OMIM:219000)
- GABRD (gamma-aminobutyric acid type A receptor subunit delta): 1p36 deletion syndrome (ORPHA:1606, occasional)
- HCCS (holocytochrome c synthase): Microphthalmia with linear skin defects syndrome (ORPHA:2556, occasional)
- HSPG2 (heparan sulfate proteoglycan 2): 1p36 deletion syndrome (ORPHA:1606, occasional)
- ISL1 (ISL LIM homeobox 1): Classic bladder exstrophy (ORPHA:93930, very frequent)
- KCNAB2 (potassium voltage-gated channel subfamily A regulatory beta subunit 2): 1p36 deletion syndrome (ORPHA:1606, occasional)
- LUZP1 (leucine zipper protein 1): 1p36 deletion syndrome (ORPHA:1606, occasional)
- MMP23B (matrix metallopeptidase 23B): 1p36 deletion syndrome (ORPHA:1606, occasional)
- NDUFB11 (NADH:ubiquinone oxidoreductase subunit B11): Microphthalmia with linear skin defects syndrome (ORPHA:2556, occasional)
- PDPN (podoplanin): 1p36 deletion syndrome (ORPHA:1606, occasional)
- PRDM16 (PR/SET domain 16): 1p36 deletion syndrome (ORPHA:1606, occasional)
- PRKCZ (protein kinase C zeta): 1p36 deletion syndrome (ORPHA:1606, occasional)
- RERE (arginine-glutamic acid dipeptide repeats): 1p36 deletion syndrome (ORPHA:1606, occasional)
- SKI (SKI proto-oncogene): 1p36 deletion syndrome (ORPHA:1606, occasional)
- SPEN (spen family transcriptional repressor): 1p36 deletion syndrome (ORPHA:1606, occasional)
- TP63 (tumor protein p63): Classic bladder exstrophy (ORPHA:93930, very frequent)
- UBE4B (ubiquitination factor E4B): 1p36 deletion syndrome (ORPHA:1606, occasional)

Further genes annotated to more specific terms (218):
AMOTL1, THOC6, MID1, MAB21L1, KMT2C, DYNC2I2, GLI3, SALL4, USP9X, WNT7A, PQBP1, ZIC2, DPYS, KMT2D, SPINT2, PORCN, NCF2, COL7A1, MED12, ATN1, PIGW, ELANE, DVL3, RIPK4, DDX6,
FKRP, DCHS1, EPCAM, FEM1B, SEC24C, SCAF4, DPYSL5, MAX, UPB1, WBP4, B3GLCT, ELF4, RAD51C, PIGN, FANCI, SEC61A1, TGIF1, RFX6, ERCC4, INTU, DHRS3, TBX3, HIRA, CACNA1C, PPP2R3C,
CHD4, DLL1, SLX4, ITGAV, POR, RAB34, KYNU, DACT1, VANGL1, NCF4, EHMT1, MAMLD1, HSPA9, COMT, PAN2, CYBC1, ZIC3, AMER1, MAD2L2, SETBP1, NIPBL, ARVCF, DYNC2I1, LRPPRC, KIF7,
ATP2A2, IL10RB, HOXD13, DDB1, FANCC, SLC25A24, CDC45, IKZF3, CD3G, MNX1, FREM2, CDH1, JMJD1C, TCTN3, FOXC1, EXTL3, SUZ12, RRAS2, TNRC6B, TBX1, DKC1, WDR35, FKTN, TWIST2, PTCH1,
FREM1, G6PC3, GAS1, C2CD3, AR, HES7, SALL1, MKKS, LRRC8C, ACADVL, GP1BB, DISP1, NXN, VPS35L, FANCB, RSPO2, FANCA, RIPK1, RFWD3, CAPN15, FOXF1, NODAL, PIGV, KDM6A, FAT4,
DYNC2H1, CCDC22, RMRP, RAD51, SIN3A, SNRPB, PIGO, MKS1, EBF3, PGAP3, KAT6B, UBE2T, CHRM3, ADAM17, SHH, PIGY, POMT2, PGAP2, RNU12, MMP1, WASHC5, FOXH1, BCOR, PITX2, TGFB1,
LONP1, FANCG, EMC1, DOCK8, BRIP1, SIX3, SYK, RBSN, CHD7, ABL1, TOP2B, FANCM, TBX4, FANCL, KDM2B, RREB1, FGFR2, BRCA2, UBR1, CCNQ, GDF6, HPS6, RECQL4, TBC1D23, PALB2,
FGF8, CDON, LARGE1, TWIST1, ALDH3A2, ROBO1, UFD1, NAA10, ROR2, PTDSS1, SMO, CDK8, STIL, FANCD2, GRIP1, CEP120, NFIX, WNT3, TBXT, IL10RA, GDF3, DDX3X, CRIPTO, FANCF, MYCN,
CACHD1, GLI2, BRCA1, IFT80, MEOX1, CTNND1, FAAP100, DEF6, MED16, GPC3, XRCC2, ESCO2, FANCE, PKP1, POMT1, FUZ, PIGL, NBN
